# Viral penetration into host nucleus

Organism: Homo sapiens
Source: Human Protein Atlas

Genes (2):
- KPNA3 (karyopherin subunit alpha 3)
- NUP153 (nucleoporin 153)
